Set: glutamate receptor activity
Species: Homo sapiens
Database: Harmonizome dataset GO Molecular Function Annotations 2015
Description: Combining with glutamate and transmitting the signal from one side of the membrane to the other to initiate a change in cell activity. (Gene Ontology, GO_0008066)
Link: http://amigo.geneontology.org/amigo/term/GO:0008066
Set type: molecular function

Genes (27):
- GRIK3 (glutamate ionotropic receptor kainate type subunit 3)
- GRM7 (glutamate metabotropic receptor 7)
- GRIK4 (glutamate ionotropic receptor kainate type subunit 4)
- GRID2 (glutamate ionotropic receptor delta type subunit 2)
- GRM6 (glutamate metabotropic receptor 6)
- GRM3 (glutamate metabotropic receptor 3)
- GRIN1 (glutamate ionotropic receptor NMDA type subunit 1)
- GRM1 (glutamate metabotropic receptor 1)
- GRIA2 (glutamate ionotropic receptor AMPA type subunit 2)
- GRIN3A (glutamate ionotropic receptor NMDA type subunit 3A)
- GRIA4 (glutamate ionotropic receptor AMPA type subunit 4)
- PTK2B (protein tyrosine kinase 2 beta)
- GRM2 (glutamate metabotropic receptor 2)
- GRM8 (glutamate metabotropic receptor 8)
- GRIN2D (glutamate ionotropic receptor NMDA type subunit 2D)
- GRID1 (glutamate ionotropic receptor delta type subunit 1)
- GRIN3B (glutamate ionotropic receptor NMDA type subunit 3B)
- GRIA3 (glutamate ionotropic receptor AMPA type subunit 3)
- GRIK1 (glutamate ionotropic receptor kainate type subunit 1)
- GRM5 (glutamate metabotropic receptor 5)
- GRIN2A (glutamate ionotropic receptor NMDA type subunit 2A)
- GRIK5 (glutamate ionotropic receptor kainate type subunit 5)
- GRIA1 (glutamate ionotropic receptor AMPA type subunit 1)
- GRIN2C (glutamate ionotropic receptor NMDA type subunit 2C)
- GRIN2B (glutamate ionotropic receptor NMDA type subunit 2B)
- GRIK2 (glutamate ionotropic receptor kainate type subunit 2)
- GRM4 (glutamate metabotropic receptor 4)
